Organism: Homo sapiens
Source: miEAA, GO Annotations indirect mature

microRNAs (231):
hsa-let-7b-5p, hsa-miR-1-3p, hsa-miR-100-5p, hsa-miR-103a-3p, hsa-miR-106b-5p, hsa-miR-1197, hsa-miR-122-5p, hsa-miR-124-3p, hsa-miR-1273h-5p, hsa-miR-1277-5p, hsa-miR-1286, hsa-miR-1295a, hsa-miR-1296-3p, hsa-miR-1299, hsa-miR-132-3p, hsa-miR-133a-3p, hsa-miR-142-3p, hsa-miR-143-5p, hsa-miR-149-3p, hsa-miR-152-5p, hsa-miR-153-3p, hsa-miR-155-5p, hsa-miR-16-5p, hsa-miR-17-5p, hsa-miR-182-3p,
hsa-miR-1827, hsa-miR-186-5p, hsa-miR-18a-5p, hsa-miR-190a-3p, hsa-miR-1910-3p, hsa-miR-192-5p, hsa-miR-193b-3p, hsa-miR-194-3p, hsa-miR-196a-5p, hsa-miR-198, hsa-miR-19a-3p, hsa-miR-19b-3p, hsa-miR-202-3p, hsa-miR-203a-5p, hsa-miR-204-3p, hsa-miR-205-5p, hsa-miR-206, hsa-miR-20a-5p, hsa-miR-20b-5p, hsa-miR-2110, hsa-miR-2114-5p, hsa-miR-214-5p, hsa-miR-215-3p, hsa-miR-215-5p, hsa-miR-218-5p,
hsa-miR-223-5p, hsa-miR-2355-5p, hsa-miR-24-3p, hsa-miR-2467-3p, hsa-miR-26b-5p, hsa-miR-296-5p, hsa-miR-297, hsa-miR-29a-5p, hsa-miR-302a-3p, hsa-miR-302b-3p, hsa-miR-302c-3p, hsa-miR-302d-3p, hsa-miR-302e, hsa-miR-30a-5p, hsa-miR-30b-3p, hsa-miR-30c-5p, hsa-miR-3135b, hsa-miR-3153, hsa-miR-3178, hsa-miR-3192-5p, hsa-miR-3197, hsa-miR-32-5p, hsa-miR-3202, hsa-miR-326, hsa-miR-330-5p,
hsa-miR-335-5p, hsa-miR-34b-3p, hsa-miR-34c-5p, hsa-miR-3612, hsa-miR-3613-3p, hsa-miR-3652, hsa-miR-3657, hsa-miR-365a-3p, hsa-miR-365b-3p, hsa-miR-3679-3p, hsa-miR-3688-3p, hsa-miR-3689a-3p, hsa-miR-3689b-3p, hsa-miR-3689c, hsa-miR-372-3p, hsa-miR-373-3p, hsa-miR-381-5p, hsa-miR-382-5p, hsa-miR-383-3p, hsa-miR-3910, hsa-miR-3920, hsa-miR-3924, hsa-miR-3978, hsa-miR-4270, hsa-miR-4271,
hsa-miR-4284, hsa-miR-4314, hsa-miR-4422, hsa-miR-4430, hsa-miR-4441, hsa-miR-4481, hsa-miR-4505, hsa-miR-4510, hsa-miR-4528, hsa-miR-4533, hsa-miR-4635, hsa-miR-4646-5p, hsa-miR-4649-3p, hsa-miR-4669, hsa-miR-4678, hsa-miR-4687-3p, hsa-miR-4693-3p, hsa-miR-4722-5p, hsa-miR-4723-5p, hsa-miR-4725-3p, hsa-miR-4728-5p, hsa-miR-4745-5p, hsa-miR-4766-5p, hsa-miR-4768-3p, hsa-miR-4782-5p,
hsa-miR-4787-5p, hsa-miR-484, hsa-miR-485-5p, hsa-miR-488-3p, hsa-miR-491-5p, hsa-miR-495-5p, hsa-miR-500b-3p, hsa-miR-5011-5p, hsa-miR-504-3p, hsa-miR-5093, hsa-miR-5094, hsa-miR-510-5p, hsa-miR-511-3p, hsa-miR-513a-5p, hsa-miR-514a-5p, hsa-miR-516b-5p, hsa-miR-5192, hsa-miR-519a-3p, hsa-miR-519b-3p, hsa-miR-519c-3p, hsa-miR-519d-3p, hsa-miR-520a-3p, hsa-miR-520b-3p, hsa-miR-520c-3p, hsa-miR-520d-3p,
hsa-miR-520e-3p, hsa-miR-551b-5p, hsa-miR-5588-3p, hsa-miR-567, hsa-miR-569, hsa-miR-5690, hsa-miR-5692a, hsa-miR-5693, hsa-miR-5698, hsa-miR-5700, hsa-miR-5706, hsa-miR-574-5p, hsa-miR-5787, hsa-miR-597-3p, hsa-miR-605-3p, hsa-miR-6077, hsa-miR-6127, hsa-miR-6128, hsa-miR-6129, hsa-miR-6130, hsa-miR-6133, hsa-miR-615-3p, hsa-miR-619-5p, hsa-miR-6499-3p, hsa-miR-6499-5p,
hsa-miR-650, hsa-miR-6505-5p, hsa-miR-6506-5p, hsa-miR-6511a-5p, hsa-miR-6514-3p, hsa-miR-665, hsa-miR-6722-5p, hsa-miR-6733-5p, hsa-miR-6739-5p, hsa-miR-6746-5p, hsa-miR-6747-3p, hsa-miR-6754-5p, hsa-miR-6765-5p, hsa-miR-6771-5p, hsa-miR-6773-3p, hsa-miR-6776-5p, hsa-miR-6779-5p, hsa-miR-6780a-5p, hsa-miR-6780b-5p, hsa-miR-6785-5p, hsa-miR-6793-3p, hsa-miR-6799-5p, hsa-miR-6808-5p, hsa-miR-6811-3p, hsa-miR-6825-5p,
hsa-miR-6842-3p, hsa-miR-6849-3p, hsa-miR-6861-5p, hsa-miR-6867-5p, hsa-miR-6870-5p, hsa-miR-6873-5p, hsa-miR-6879-3p, hsa-miR-6883-5p, hsa-miR-6884-5p, hsa-miR-6893-5p, hsa-miR-7-5p, hsa-miR-7106-5p, hsa-miR-7111-5p, hsa-miR-7114-5p, hsa-miR-7153-3p, hsa-miR-7160-5p, hsa-miR-766-3p, hsa-miR-769-3p, hsa-miR-7974, hsa-miR-7977, hsa-miR-8076, hsa-miR-873-5p, hsa-miR-875-3p, hsa-miR-877-3p, hsa-miR-889-5p,
hsa-miR-92a-3p, hsa-miR-92b-3p, hsa-miR-93-3p, hsa-miR-93-5p, hsa-miR-940, hsa-miR-98-5p

microRNA set: positive regulation of receptor recycling (GO:0001921)
